GO term: rDNA protrusion
Species: Candida parapsilosis CDC317
Database: Gene Ontology annotations
Description: Any of the tandem arrays of rDNA localized at the periphery of the nucleus and protruding into the nucleolus, and associated proteins. May be visible as a single or double spot by DAPI staining.
Identifier: GO:0030875
Synonyms: ribosomal DNA protrusion
Parent terms: is a cellular anatomical structure; part of nucleolar chromatin
Aspect: cellular component
Evidence codes: IEA electronic annotation

Genes annotated directly (1):
- CDC54 (MCM DNA helicase complex subunit): located in, IEA
